Phenotype: chromosome alignment variant
Species: Caenorhabditis elegans
Database: WormBase phenotype annotations
Description: Any variation in the movement of chromosomes to the spindle equator during mitosis compared to control animals.
Identifier: WBPhenotype:0001584
Parent terms: is a chromosome segregation variant

Genes whose perturbation gives this phenotype (13):
- air-1 (Aurora kinase): (RNAi) WBPaper00003325
- air-2 (Aurora/IPL1-related protein kinase 2): (RNAi) WBPaper00004303
- bir-1 (Chromosomal passenger complex protein bir-1): (RNAi) WBPaper00004303
- cdc-48.3 (ATPase family protein 2 homolog): (RNAi) WBPaper00032264
- csr-1 (Piwi domain-containing protein): (RNAi) WBPaper00035270
- drh-3 (Helicase ATP-binding domain-containing protein): (RNAi) WBPaper00035270
- ego-1 (RNA-directed RNA polymerase): (RNAi) WBPaper00035270
- ekl-1 (Tudor domain-containing protein): (RNAi) WBPaper00035270
- knl-1 (Outer kinetochore KNL1 complex subunit knl-1): (RNAi) WBPaper00037073
- let-92 (Serine/threonine-protein phosphatase 2A catalytic subunit): (RNAi) WBPaper00038325
- paa-1 (putative serine/threonine-protein phosphatase PP2A regulatory subunit): (RNAi) WBPaper00038325
- plk-1 (Serine/threonine-protein kinase plk-1): (allele) WBPaper00048697
- rack-1 (Small ribosomal subunit protein RACK1): (RNAi) WBPaper00034709
